Organism: Homo sapiens
Source: ChEA3 tissue library, innate immunity
Content: genes co-expressed with the factor in samples of this tissue

Co-expressed genes (300):
SNRNP70, EIF5B, ZMYND19, TRIR, RANBP1, EIF3B, SNAPC4, ATAD3A, SURF6, SNRPD3, PES1, DAZAP1, TSR3, SRM, PDAP1, VPS4A, TXNL4A, PLPPR3, LRP3, SPRN, PELP1, PUM3, HNRNPAB, B3GALT6, SMARCA4,
RAC3, EIF3J, EBNA1BP2, ZNF777, PPAN, DEAF1, NOP53, KRI1, TAF15, PABPN1, CCAR2, BOP1, CTB-63M22.1, WDR5, NDUFAF8, SART1, RPL27A, SAMD1, PTOV1, ANP32B, MLLT1, CCDC124, NOC2L, FOXK2, RPL22,
CTB-50L17.10, PRR22, PUS1, SCRIB, LMNB2, B4GALT2, SETD6, U2AF2, SNRPD1, LYAR, CDC34, RCC1L, NOP14, SSRP1, LUC7L, WIZ, STK11, HRAS, PPM1G, UBXN1, PPP1R14B, ZNF444, MAZ, GPATCH4, RPL11,
DDX54, HNRNPD, C8orf33, POLR3H, C1orf216, TNPO2, SNRPF, NSFL1C, PTDSS2, FBXL19, RPS24, MTA1, FBL, DCUN1D5, JPT2, VARS2, IRF2BP1, RPF2, GATD1, GADD45GIP1, SENP3, NUDC, TRMU, ATAD3B, MPO,
MRTO4, UBTF, CGREF1, PA2G4, CIZ1, VPS72, STUB1, TOMM40, UBQLN4, ZNF48, PRKCSH, ALYREF, MIF, TERT, CRTC1, PRMT1, SF3A2, GAR1, SLX9, DUS1L, BANF1, MCAT, CDK11B, NPRL3, ZMAT2,
SGTA, PFDN6, ASS1, MRPS2, ZNF512B, MRPL4, ENKD1, RNPS1, ING5, METRN, RNF126, CDH24, RBM10, SAFB, MYBBP1A, RCCD1, SF3B2, HNRNPA3, SLC25A10, ZNF593, AC006011.4, NOC4L, STK25, TRIM28, BOD1,
TIAL1, ZNF579, BCL7C, GFER, RECQL4, TIMM13, RPL14, TCF3, HDGF, SRSF9, HMGB3, NSMF, TFAP2A, AC110615.1, FTSJ3, LARP1, ACAP3, PRKRIP1, CLTB, PTMS, SOD1, EIF2B5, RPL7L1, RPIA, NFKBIL1,
RABL6, RRP1, AATF, MEN1, CENPB, DAPK3, CEBPE, EIF2S2, MYL6, BRF1, CTU1, KHDRBS1, C9orf40, TIMM44, SAMD10, SMARCE1, YJEFN3, GTF2F1, TMEM201, BCCIP, MYC, POLRMT, GNL3, SRRT, PLEKHJ1,
PRTN3, GCSH, RPL37, RSPH9, PSMD3, STRN4, SLC7A1, NASP, PRCC, DGCR8, SRPRB, NOL7, FASN, GSPT1, HNRNPUL2, AKAP8L, CSNK1D, ZNF629, PDF, SFSWAP, PGRMC2, RPS2, DNLZ, UBE2K, RP11-231C14.4,
UBE2M, RPL3P4, ILF3, SNRPA, DRG1, TAF4B, RBMX2, H2AX, LRRC75B, GTPBP6, KCTD15, ZNF598, CTD-2369P2.12, GID8, RPL36A, ZBTB12, FIZ1, SERBP1, METTL26, MRPS5, FBXO31, MBD3, AC104534.3, UBE2G2, EIF3CL,
FRA10AC1, PMS2CL, PRPF6, FBRSL1, KHSRP, SOX12, SETD1A, DNAJB2, PHF14, NOP56P1, RRP36, SCAF1, NPDC1, COPRS, ETFB, BAHCC1, AXIN1, CNOT3, RPL37A, ZNF337, MS4A3, DDX42, SF1, MARK3, CIRBP,
RPL28, RP11-872D17.8, AHDC1, AKAP1, RPS17, KDM1A, RPSAP23, CCDC137, GPSM1, UBE2O, ANKRD13B, SSU72, SYNCRIP, ODF2, GTF3C4, ARHGDIA, ATP5MF, PDXP, ABCF1, METAP2, GNL1, MPHOSPH10, POLD2, SAMD11, YWHAQP7

Transcription factor: REXO4 (RNA exonuclease 4)
